Compound: PD231685
Species: Homo sapiens
Database: Probes & Drugs

Targets (8):
- EIF4H (eukaryotic translation initiation factor 4H): biochemical pActivity 4.59
- KMT2A (lysine methyltransferase 2A): biochemical pActivity 4.75
- LMNA (lamin A/C): biochemical pActivity 5.3
- MAPT (microtubule associated protein tau): biochemical pActivity 5.58
- MEN1 (menin 1): biochemical pActivity 4.75
- PABPC1 (poly(A) binding protein cytoplasmic 1): biochemical pActivity 4.17
- POLB (DNA polymerase beta): biochemical pActivity 4.85
- TGR: biochemical pActivity 4.6
